# attention

Organism: Homo sapiens
Source: Harmonizome dataset GeneRIF Biological Term Annotations
Set type: biological term
Association: gene-biological term associations from literature-supported statements describing functions of genes
Measurement: association by literature curation

Genes (123):
- GDNF (glial cell derived neurotrophic factor)
- LMX1B (LIM homeobox transcription factor 1 beta)
- SLC6A3 (solute carrier family 6 member 3)
- TRMT2A (tRNA methyltransferase 2A)
- CLU (clusterin)
- PRTG (protogenin)
- OXTR (oxytocin receptor)
- ADRA1B (adrenoceptor alpha 1B)
- CHRNA7 (cholinergic receptor nicotinic alpha 7 subunit)
- STX11 (syntaxin 11)
- TPMT (thiopurine S-methyltransferase)
- GH1 (growth hormone 1)
- CDH13 (cadherin 13)
- GRM7 (glutamate metabotropic receptor 7)
- DRD1 (dopamine receptor D1)
- PPP3CB (protein phosphatase 3 catalytic subunit beta)
- COL1A1 (collagen type I alpha 1 chain)
- BCHE (butyrylcholinesterase)
- S100B (S100 calcium binding protein B)
- DNAJC9 (DnaJ heat shock protein family (Hsp40) member C9)
- MAOA (monoamine oxidase A)
- DDC (dopa decarboxylase)
- GRIN2A (glutamate ionotropic receptor NMDA type subunit 2A)
- DEL22Q11.2 (Chromosome 22q11.2 deletion syndrome, distal)
- NEUROG3 (neurogenin 3)
- TUBA1A (tubulin alpha 1a)
- HTR1A (5-hydroxytryptamine receptor 1A)
- MUC2 (mucin 2, oligomeric mucus/gel-forming)
- CDKN1C (cyclin dependent kinase inhibitor 1C)
- OXT (oxytocin/neurophysin I prepropeptide)
- NR3C2 (nuclear receptor subfamily 3 group C member 2)
- ADORA2A (adenosine A2a receptor)
- MUC1 (mucin 1, cell surface associated)
- KCNN3 (potassium calcium-activated channel subfamily N member 3)
- GRIN2B (glutamate ionotropic receptor NMDA type subunit 2B)
- PON1 (paraoxonase 1)
- SLC6A2 (solute carrier family 6 member 2)
- CBS (cystathionine beta-synthase)
- LRRK2 (leucine rich repeat kinase 2)
- GSTM1 (glutathione S-transferase mu 1)
- DRD4 (dopamine receptor D4)
- STS (steroid sulfatase)
- FKBP5 (FKBP prolyl isomerase 5)
- FAS (Fas cell surface death receptor)
- DIRAS2 (DIRAS family GTPase 2)
- SOD2 (superoxide dismutase 2)
- ASPM (assembly factor for spindle microtubules)
- GPR17 (G protein-coupled receptor 17)
- AKT1 (AKT serine/threonine kinase 1)
- GCH1 (GTP cyclohydrolase 1)
- UGT1A1 (UDP glucuronosyltransferase family 1 member A1)
- MC4R (melanocortin 4 receptor)
- CX3CR1 (C-X3-C motif chemokine receptor 1)
- MIR16-1 (microRNA 16-1)
- SLC5A7 (solute carrier family 5 member 7)
- TPH2 (tryptophan hydroxylase 2)
- CNR1 (cannabinoid receptor 1)
- MSS51 (MSS51 mitochondrial translational activator)
- HTR3B (5-hydroxytryptamine receptor 3B)
- ERBB3 (erb-b2 receptor tyrosine kinase 3)
- ACHE (acetylcholinesterase (Yt blood group))
- BCL2 (BCL2 apoptosis regulator)
- ADRA2A (adrenoceptor alpha 2A)
- CREB1 (cAMP responsive element binding protein 1)
- DRD3 (dopamine receptor D3)
- SNAP25 (synaptosome associated protein 25)
- DRD2 (dopamine receptor D2)
- NCAM1 (neural cell adhesion molecule 1)
- VCAM1 (vascular cell adhesion molecule 1)
- PDLIM1 (PDZ and LIM domain 1)
- CLOCK (clock circadian regulator)
- DRD5 (dopamine receptor D5)
- KCNIP4 (potassium voltage-gated channel interacting protein 4)
- APOE (apolipoprotein E)
- OPRM1 (opioid receptor mu 1)
- MECP2 (methyl-CpG binding protein 2)
- SYN3 (synapsin III)
- MTHFR (methylenetetrahydrofolate reductase)
- IL6 (interleukin 6)
- DTNBP1 (dystrobrevin binding protein 1)
- PRKCA (protein kinase C alpha)
- SERPING1 (serpin family G member 1)
- TPH1 (tryptophan hydroxylase 1)
- ADGRL3 (adhesion G protein-coupled receptor L3)
- HTR2A (5-hydroxytryptamine receptor 2A)
- NRGN (neurogranin)
- HTR1B (5-hydroxytryptamine receptor 1B)
- KLF4 (KLF transcription factor 4)
- CD34 (CD34 molecule)
- PTGDS (prostaglandin D2 synthase)
- XKR4 (XK related 4)
- ANXA7 (annexin A7)
- NR4A2 (nuclear receptor subfamily 4 group A member 2)
- MAOB (monoamine oxidase B)
- TP53 (tumor protein p53)
- RRM1 (ribonucleotide reductase catalytic subunit M1)
- DBH (dopamine beta-hydroxylase)
- BDNF (brain derived neurotrophic factor)
- MGMT (O-6-methylguanine-DNA methyltransferase)
- ANKK1 (ankyrin repeat and kinase domain containing 1)
- NKX2-1 (NK2 homeobox 1)
- IGF1 (insulin like growth factor 1)
- CHRNA4 (cholinergic receptor nicotinic alpha 4 subunit)
- SLC6A4 (solute carrier family 6 member 4)
- WT1 (WT1 transcription factor)
- CAMTA1 (calmodulin binding transcription activator 1)
- CCSER1 (coiled-coil serine rich protein 1)
- IL1B (interleukin 1 beta)
- NR3C1 (nuclear receptor subfamily 3 group C member 1)
- NRG3 (neuregulin 3)
- TCF4 (transcription factor 4)
- ACE (angiotensin I converting enzyme)
- DISC1 (DISC1 scaffold protein)
- NF1 (neurofibromin 1)
- AVPR1B (arginine vasopressin receptor 1B)
- NTF3 (neurotrophin 3)
- ANXA5 (annexin A5)
- COMT (catechol-O-methyltransferase)
- SRRM2 (serine/arginine repetitive matrix 2)
- BAIAP2 (BAR/IMD domain containing adaptor protein 2)
- ADIPOQ (adiponectin, C1Q and collagen domain containing)
- HLA-DRB1 (major histocompatibility complex, class II, DR beta 1)
- NOS1 (nitric oxide synthase 1)
